# meiotic DNA replication initiation

Organism: Saccharomyces cerevisiae S288C
Source: Gene Ontology annotations
Aspect: biological process
Evidence codes: IMP mutant phenotype

Any DNA replication initiation involved in meiotic cell cycle DNA replication.

Genes annotated directly (1):
- IME4 (mRNA (N6-adenosine)-methyltransferase): involved in, IMP PMID:31363087

Identifier: GO:1902974
Synonyms: DNA replication initiation involved in meiotic cell cycle DNA replication; DNA replication initiation involved in meiotic DNA replication
Parent terms: is a nuclear cell cycle DNA replication initiation; is a meiotic cell cycle process
